# gamma-aminobutyric acid:proton symporter activity

Organism: Saccharomyces cerevisiae S288C
Source: Gene Ontology annotations
Aspect: molecular function
Evidence codes: IGI genetic interaction

Enables the transfer of a solute or solutes from one side of a membrane to the other according to the reaction: gamma-aminobutyric acid(out) + H+(out) = gamma-aminobutyric acid(in) + H+(in).

Genes annotated directly (1):
- UGA4 (Uga4p): enables, IGI with GAP1 PMID:8455553; IGI with PUT4 PMID:8455553

Identifier: GO:0015495
Synonyms: 4-aminobutanoate:hydrogen symporter activity; 4-aminobutanoate:proton symporter activity; 4-aminobutyrate:hydrogen symporter activity; 4-aminobutyrate:proton symporter activity; GABA:hydrogen symporter activity; GABA:proton symporter activity
Parent terms: is a amino acid:proton symporter activity; is a gamma-aminobutyric acid transmembrane transporter activity; is a secondary active monocarboxylate transmembrane transporter activity
